Relations of Homo sapiens ATOSA in curated interaction databases, through Pathway Commons

ATOSA interacts with APC (IntAct/BioGRID) [PMID 20936779]; CASS4 (IntAct) [PMID 31413325]; GOLGA2 (IntAct/BioGRID) [PMID 25416956]; HNRNPH1 (BioGRID) [PMID 26760575]; KRT40 (IntAct/BioGRID) [PMID 25416956]; LIG4 (BioGRID) [PMID 22990118]; MAGEA6 (IntAct/BioGRID) [PMID 25416956]; MID2 (IntAct/BioGRID) [PMID 25416956]; PRKD2 (BIND) [PMID 15231748]; RIGI (BioGRID) [PMID 32513696]; SSX2IP (IntAct/BioGRID) [PMID 25416956]; TRIM27 (IntAct/BioGRID) [PMID 25416956].